testis sheath muscle cell
Drosophila melanogaster, FlyBase phenotype annotations (phenotypic class, or the anatomical structure affected)

Muscle cell of a muscle that is part of the adult testis sheath.

Identifier: FBbt:00003558
Parent terms: is a gonadal sheath muscle cell; is a somatic cell of testis; part of testis sheath

Genes whose perturbation gives this phenotype (3):
- east (enhanced adult sensory threshold): east<hop-7> (pharate adult stage) PMID:17540360
- msi (musashi): msi<1> PMID:16717192; msi<2> PMID:16717192
- Wnt2 (Wnt oncogene analog 2): Wnt2<I> (heat sensitive); Wnt2<K> PMID:9553045; Wnt2<O> PMID:9553045; 9 more
